Organism: Homo sapiens
Source: Harmonizome dataset Pathway Commons Protein-Protein Interactions
Set type: interacting protein
Association: protein-protein associations from low-throughput or high-throughput protein-protein interaction data
Measurement: association by data aggregation

Genes (1769):
BZW2, PABPC3, AGRN, DHCR24, GEMIN4, PRPF38B, PDHA1, EBNA1BP2, OPLAH, CHD3, RPS29, CSTA, APOB, PLAA, HSP90AA4P, LIN7C, CYRIA, VPS35, ADRA1D, YWHAG, SRSF3, PSMD2, ACADM, PPP5C, DYNC1LI2,
UTRN, ATP2A3, TNR, SRPRB, SHE, SF3B4, HNRNPA3, SUCLG2, POLRMT, UBA1, CAMK2G, FER, NCSTN, SLC3A2, SF3B5, ECSIT, FTO, PRMT1, RFX7, CHI3L1, PPP2R2A, KPNB1, DAP3, HNRNPH2, DNM3,
PLOD3, ABCD3, NOP53, MRPS26, SSR1, NELFE, KIAA2013, ACTA1, CALM1, PDCD6IP, SCFD2, ERC1, BCAR3, NCKAP1L, BCAP31, OS9, M6PR, SUPT5H, NUMA1, PON2, MRPS31, ACTG1, COL17A1, PMS2, KRT18,
MTRF1, PRKCSH, TNK2, CIRBP, DHX30, CCDC86, GALK1, TMSB4X, MARK4, HEXIM1, CLNS1A, GUCY2F, EIF3I, EEA1, APRT, MUC2, DSG4, RPS7, MCF2L2, PKP3, TPP1, NIPSNAP1, NGLY1, HNRNPH1, CCAR1,
NCAPG, GANAB, HADHA, TRRAP, CDC42, TKT, MAPK3, OGDH, HSPH1, MFHAS1, KANK2, ACO2, THOC6, TUBB, PLOD1, SYK, IDH1, CHERP, EGFR, LAMB2, COPS5, DDX17, KRT14, ANLN, TRMT6,
PPIG, KRT15, U2AF2, FLNC, PSMB1, NPR1, AURKA, NPM1, CLSTN1, COX6B1, ACACB, EIF3E, LUC7L2, MOGS, ILKAP, SHANK2, DSG1, GSK3B, HACD3, H2AZ1, PXN, NUP88, APEH, ST6GALNAC6, HTATSF1,
HSP90AA2P, DRG1, PRKAA2, PIM1, KRT10, PTK2, AGBL1, MTPN, DYNC2H1, EXOSC5, IQGAP1, LMAN2, TUT4, TFG, DNAJC13, EXOSC6, PABPN1, ACTN3, DNM1, SERPINF1, ZC3H15, EIF4A1, DSC3, PDS5B, FBL,
TOX4, HCFC2, H2BC21, OPA1, WASHC5, SLC25A12, RPL26, ACAT1, SSB, NCBP1, SNRPE, PLRG1, SUN1, PRDX6, MESD, ZNF586, HIRA, ELP6, POLR2E, ATP6V1G2, RPS27L, CTSD, MRPS18B, SF3B3, YAF2,
H2AC4, DIS3, PRR4, FUBP3, ATP1A4, PTCH2, MAP4, TUBB4A, CTNND1, HSP90AB4P, RPS8, BICRA, LYAR, SLC25A5, AGK, SAG, ACLY, TCP1, KIF5C, YBX3, VDAC1, RPL22, TRABD2A, NAP1L1, DSC1,
RPS15A, TRIP13, TRAK1, PSPC1, ZNF703, MRTFA, MAP3K1, MRPL9, ADK, CDC26, SNRPD3, RPS27, PLPP2, TMEM38B, ANKFY1, SHC1, SNRPB, GPI, KIF20B, USP39, RPP38, CARD9, SEPTIN2, GRK2, RPN1,
ESYT1, RBMS2, CAMK2D, GTF3C2, HUWE1, RAD50, EZR, MRPL41, KPNA2, CBL, FLNB, GNA12, DNAJC10, PDLIM7, KALRN, KARS1, FMR1, CLEC11A, SEC63, YTHDF3, COPG1, ITGB2, LAD1, SPTAN1, PPP2R1B,
RNH1, MAP7D1, TRAP1, RPS12, FLG2, GEMIN5, RPN2, RPL27A, PPM1B, RPLP1, SERPINB12, IDH2, PPP1CB, AGPAT5, ATP5F1B, AUH, SCYL1, GMPS, SRRM2, ATP5MF, HSPB1, YAE1, ZNF354B, FZD10, UBA7,
IARS1, ANXA6, DDX56, MRPS14, HSPA8, EPPK1, PSMC4, SDF2, AMBRA1, GNAI3, RPS24, LIMS1, FDFT1, ETV6, RPS6, PPIL4, PRKAB2, CNBP, ECT2, HSP90AB2P, UPF1, SRSF11, OBSL1, IMPDH2, PDCD6,
GTPBP10, PFN1, CAPN2, PNPLA6, UGGT1, DNAJA1, RARS1, CYRIB, PDHB, FRMD6, TUBA1B, MCM5, ACOX1, KRT17, ERLEC1, PTRH2, AAK1, RIF1, MYO18A, CSMD2, TUBA3C, LARP1, PTBP3, APLP1, KLC1,
YWHAZ, DYNC1H1, TMPRSS11A, MGME1, ZWILCH, DGAT2L7P, DDR1, TUBB4B, RPL8, YWHAE, PUM3, SRP14, NIPSNAP2, GCN1, CAV1, LMAN1, CDK1, SEC24C, DBN1, MRPL53, TCOF1, DLST, MAP3K5, EPRS1, TNPO2,
CCT8, MSH2, PTBP1, PPP3CB, TRIM21, XPO7, IRGQ, FHL2, COPG2, USP7, PHGDH, MAPK14, ENO1, CTBP1, ELAVL1, ACACA, CYP2U1, NDUFS2, ITGAL, PHB1, PSMC1, KHDRBS1, KLB, PSMC2, TXN,
EPC1, ACOT8, DUSP15, RARS2, DOK7, KRT24, CAMK1D, RUNX1, PARP1, RPL18, FUT8, ERP44, PPP2R2D, POLG, TMED9, CACNA1G, ZCCHC8, RPL24, HSPA7, RPS21, CCT7, VDAC2, ELMO2, NUDT21, PABPC4,
PRKDC, TUBB2A, UQCRFS1, PSMD7, MMGT1, ALB, NAP1L4, POLR1A, XPO1, PLS3, SRSF6, RPS6KA1, HSP90AA1, DENND3, HSPA9, MCM2, WIPF1, ALDH3A2, LGALS4, MRPS15, TRBC1, RFC2, ZBTB40, CDC37, KRT73,
ZZEF1, MRPL14, COX5A, PSMC5, RAPGEFL1, CFL1, H3-3A, DDX28, SLX9, TNS2, XPO4, LIG3, RPL18A, SEL1L, AAMP, CSF1, NSF, ACTC1, KHSRP, IPO8, MLH1, DPF2, MAX, GNAO1, RPS14,
WDR26, LGALS1, TRIM45, RAE1, FN1, UBC, SH3KBP1, LCP1, RCN1, PRPH, LUZP1, HPSE, SIPA1L3, SMC6, S100A9, DENND6B, RANGAP1, C4A, LPCAT2, AHNAK2, RNF5, SQOR, ZNF787, CAT, LRPPRC,
TUBA1A, CARS1, ANXA1, WDFY3, UBE3C, PPIP5K2, ZC3HAV1, TBK1, PUS1, RUNX2, ABCB1, FBXO6, DST, LARS1, CTR9, SPTBN1, STXBP2, KRT3, SLC25A23, TCF12, RPL11, RPS17, ATP5F1C, PSMC6, TSR1,
CAPZB, RPL36, PRKAR1B, MAP3K11, RRS1, EWSR1, H1-5, ATP5F1A, ZBTB18, UBB, POLR1G, AGO1, PFKL, AGPAT1, COPB1, PSMB6, CCNT1, AP3B1, TRMT61A, ISG20L2, PRPF8, NKX3-1, ULK2, DOK1, PRKCA,
ZNF106, EIF3C, AIFM2, EFNB1, ZFP91, HDAC6, CAPN1, SDC3, KRT9, TFAM, ERLIN1, CUL4A, EFTUD2, MARK2, AJAP1, STBD1, ATXN10, MRPS12, THOC7, DUT, RPS10, BCL2L2-PABPN1, CPSF7, MAP2K6, POLR3C,
ARG1, LSG1, RBMXL2, MTREX, DNAH8, PTPRH, PITX2, EEF1A1, MUC3A, ZNF740, TP53, ZRANB2, MSH6, GTF3C4, IDS, SERPINB8, KRT13, TMC1, UTP14A, RPL15, RBM10, RCN2, ATP5PD, FAM117B, PHB2,
NELFB, CRYBG1, CPA1, SYNCRIP, NUP98, QARS, CLGN, NAV3, ATP6V1A, ATP6V1H, KRT33B, DIP2B, TUBB1, PWP1, XPOT, ALDH2, XRCC6, HSP90AB1, RPS3, CAVIN1, RPL34, NARS2, PHLDB2, EIF4G3, ABHD16A,
COPA, NFKB1, GSN, DHX58, TMPO, ELFN1, PSMB4, ATM, CAPZA1, EIF2B3, C18orf32, TGM3, PML, EIF3G, PSMA4, BUB3, PRG4, MCCC2, ABCC3, HNRNPL, SF3B2, SDF2L1, PPA2, ASAH1, SRP9,
TENM2, TNPO1, ARID5B, ERBB2, RSL1D1, CALCOCO2, ALPK3, LYZ, ATL3, MRPS11, NUSAP1, CNTN5, SRPRA, DHX9, MRM1, ACTBL2, GNB2, PSMD14, PURA, USP48, SURF4, CNGA3, AZGP1, EXOSC4, HARS1,
DGKE, VDAC3, RPL10L, FASN, EIF4G1, LRP1B, EPHB4, CTPS2, SLIRP, DNAJB12, MAGI1, PPP2CB, CLN3, SUCLG1, SPATA31H1, ZC3H7B, NBR1, SNRPA, RBM14, BMS1, RBBP7, SGPL1, XKRX, DDX3X, YWHAB,
ATP1A2, ABCA9, SMYD4, BUD23, PDHA2, KRT75, SOX15, DGKG, ACER3, EXOSC1, ADNP, DKC1, NCF4, PRKACB, RRP12, TMEM160, RTRAF, MARK3, SCAMP3, SRSF2, SNRPF, SLC25A3, EIF2AK2, UBA5, PKP1,
NUDT1, ANXA2, HNRNPAB, SSBP1, SETX, AP4B1, CTPS1, WDR77, RAB5IF, ACTG2, EIF4H, GRB2, RPL38, PTCD3, PSMA7, CAP1, UTP3, KRT31, IKBIP, TDG, STOML2, PLEKHH1, EPB41L1, DHX15, MAP1B,
NOC4L, H2AC21, MLEC, CLIC1, DYNLRB1, PRKAG2, ACTN1, ALDH1L2, TXN2, NDFIP2, KIF5B, TRIM29, TARS1, RBM15, CNOT11, SDF4, MICU1, STIP1, MDH2, HSPA5, CYC1, NAA38, AFAP1, CYFIP1, DPM1,
CAPRIN1, ARR3, ATG16L1, SRPK1, TFB2M, NRDC, XRCC4, MYBBP1A, KRT8, SH3RF1, DARS1, FBXO22, RGS3, ATR, ASS1, NSUN2, TRPM1, NOP2, OGDHL, IGF2BP3, CTSA, PRRC2A, NUP93, ADIPOR1, RFC4,
UFL1, EPHA2, AP2A1, MTHFD1L, PREX2, DDX1, WDR6, CDC5L, STAT3, PPP1CC, MRPL48, LSM3, RAG1, ARRB1, YWHAQ, RANBP2, S100A8, CLN6, GNAL, MARS1, CUL4B, EEF2, FLOT1, ABCE1, TRIM28,
RAB11FIP5, NDUFB7, IGF2BP1, THRAP3, PDLIM4, H1-0, DDX50, HSPD1, FBXO32, PSMD1, PDPK1, HM13, NT5C3B, RPL23A, CNOT10, DHX16, RPL3, DDX47, RUVBL2, STAP2, KRT6A, KRT82, PCBP2, PLCD3, PYCR3,
CDK5RAP2, KCTD12, PTP4A2, ABCA1, NOP56, ITGB4, MAGEB10, RPSA, SIK3, ATP2B3, PSMD12, KRT77, MATN4, HSPA1B, IL20RA, GSK3A, RPL31, SMARCC2, ATAD3C, CFAP91, MYO1D, MRPS35, H2BC7, SLC1A5, RBM26,
NEDD8, ATP2B4, ESF1, PEX19, GTF3C1, GNL3, STK38, CDCP1, CHI3L2, THBS1, EIF3A, FUBP1, SEPTIN7, CHLSN, PTK2B, MARCKS, ATP2A1, SEC23B, FAU, PRR11, SNRPC, ZC3H18, RHOC, LCN12, ALDH18A1,
LBX2, PPM1A, CHMP2A, SIK2, SNRPD1, CNOT4, MRE11, TSN, TBC1D2B, RBM27, HSPA4, RPP30, H2BC13, PKN2, ULK3, RECQL, SEPTIN9, RPL14, PTGDS, SLC7A5, WDR5, STK3, RNPEP, STK10, NAT10,
ME2, TOMM40, FOSL1, VARS1, DYNC1I2, TTBK2, HAT1, RPL7, EEF1E1, DAZAP1, LSM2, FASTKD1, KRT2, GAK, RPS9, CPT1A, RPS3A, ARID4B, RIMS2, HNRNPF, ATP5F1D, LDHB, CUTA, CSN2, POLD1,
CYBA, DDB1, ATP5PB, HDLBP, EIF3B, SNU13, RPS6KA3, TRBV12-3, NOP14, TAF15, GSTP1, RBM34, MRPL16, DNM2, EIF3D, MYL6, EIF3K, NDUFAF3, CSTF2, RPS20, H2BC14, TUBB6, MRPS17, SART3, TMEM131L,
API5, PPP2R1A, SNX19, CSDE1, SART1, EXOC5, NAIP, NOP16, CYFIP2, U2SURP, CSE1L, TP53BP1, H1-1, SRSF7, CAPN5, TSR2, FGFBP1, IPO7, PLOD2, LDLR, PRDX4, LPCAT1, NIP7, ETV3, HSPA6,
RPL21, COPE, HNRNPD, TMEM109, PSMC3, KIF12, EIF3F, GOLGA2, TUBB8, NDUFS8, PDIA3, UBA52, UTP23, RPS4X, YES1, ACTN2, SMARCB1, CLTCL1, NOMO1, RBPJ, RNF130, PPT1, PLIN3, AP1B1, PSMD3,
MRPS23, MRPS18C, PAIP2, ATP5PO, PLEC, BAG6, TNK1, QPCTL, TAF2, CEP170, MVP, KYAT3, NUAK1, ADAMTS20, TPR, HNRNPDL, RPS19, FASTKD2, CALR, ILF3, DDOST, SAMD9L, SPATS2L, COLGALT1, CAD,
RPL10A, PRPF19, SUMO1, INSM1, ATP2B2, CLTA, HAMP, PCBP1, MED12L, BUD31, GPC6, FZR1, FOSL2, LRRC8C, SFPQ, PSMD6, PLK1, ASCC2, CCDC88C, TGM1, GNAT3, ARRB2, TNRC6B, ERGIC3, WBP2,
ACTL6A, MTHFD1, PRKCI, PKP2, RPS19BP1, TRIM25, MYH9, ENO2, EIF3H, DDX23, POLR2I, SLC1A3, PRDX2, HEATR3, SEH1L, TRIM23, PGRMC1, NDRG1, SREK1, WASHC3, DDX27, SLC25A24, JUN, SAFB2, TRMT112,
HLA-C, RPS26, KIR3DL1, EIF2S2, IKBKE, EIF4A2, HK1, AIMP2, IPO5, STK33, CNP, PSMD11, USP15, RPS11, MPHOSPH10, CKB, MAP1A, AHSA1, LRRC15, PEBP1, ATG13, PSMA6, CPSF1, HNRNPC, BCLAF1,
PCMT1, RBM4B, TPRG1L, PRKAG1, HEBP1, POTEKP, ERH, MYC, HSD17B4, RRP1B, HSPA1L, CDSN, ASPH, MDN1, ERBIN, NCAPD3, RPS16, LUC7L, MARK1, ATP4A, BCAS2, DDX18, SRSF10, RPL27, CBFB,
GAPDH, LMNA, FASTKD4, DDX54, PSMD4, DPYSL2, DLAT, COX4I1, GNAI2, RPL5, CAND1, TF, PRRC2C, BUB1, DSP, RTCB, RRP1, TJP1, MRPL18, CARM1, TSNAX, GFAP, FOXC2, RPTN, IPO9,
KRT85, CTNNA1, FLII, GRSF1, PSMD13, STRAP, IKBKB, RPL32, H2BC17, HNRNPM, COL8A1, CDYL, AP2M1, MRPS34, KIF11, RUVBL1, SNW1, KTN1, MCM3, GARS1, EXOC3, RPLP2, PRPF4, NDUFB10, POLR3A,
NEDD4, HNRNPH3, H4C6, THOC2, TDRD5, DCTN2, IGKC, LOX, MPRIP, PPP2R3B, MICU2, ATP1A1, ATAD3A, DNAJA2, KRT16, SACS, FAM120A, RACK1, HMGB2, VSIG8, NPTX2, RPL17, CEP55, MTA2, DPY30,
ATP1A3, NONO, LRRC59, HSP90B1, RPL6, PRPF31, GYS1, PES1, P4HB, AFG3L2, IGF2R, CANX, FANCM, TUBAL3, SUB1, SNRPA1, ATP2B1, SF3A1, PARP12, CLTC, HSD17B3, TMED10, KRT7, DCD, KRT6C,
PNO1, AARS1, AURKB, P3H1, FXR1, RBM28, RPL7A, PPIA, IKBKG, PSMA3, SMARCA4, SMC2, RPS5, RPL26L1, TMEM214, NDUFS1, MRPS7, CELF1, GPRC5A, BRWD1, CCM2L, DDX21, GNL2, GVINP1, RANBP9,
SNRPB2, SCYL2, ALYREF, SDHA, MAST4, EIF2S1, HNRNPA2B1, MPG, HNRNPU, SELENBP1, PDIA6, CHCHD1, RPS13, AZI2, CSTF3, KIF5A, ATAD1, SSR4, CDV3, TSLIG3A, ZC3H4, LGALS7B, CENPV, POLR1E, HNRNPUL1,
POLR2C, TBKBP1, ACOT9, FERMT3, HARS2, PRDX1, ARFGAP1, ANP32A, SYNE1, PUF60, USP36, CHAF1B, SGO2, KRT80, UNC80, UMPS, KLF10, GTF3C5, MCTP2, NOM1, CSNK1D, MYL12B, XRN2, CPSF2, ATG7,
ZFR, STAU1, POLDIP3, RPL30, DYNLL1, YBX1, VCP, EIF3M, MRPL15, NIBAN1, TXNDC5, AP3D1, SRSF5, ATP2A2, TNFRSF18, SMARCA5, ZNF638, SFXN3, PRKN, RAN, H1-10, G3BP1, ABRA, IMMT, RAD23B,
MIDEAS, ATF4, BCAR1, YBEY, HSPA4L, DNAJB11, EIF3L, MRPS16, IL16, NFIL3, RBM42, GRWD1, SQSTM1, EEF1B2, C1QBP, DDX6, PSMA1, EIF2A, NOMO2, VCL, FRMPD4, MRGBP, MYO1F, PRMT5, HSD17B10,
RBMX, TARS2, CAB39L, ITM2B, TEX2, PFKP, TECR, FTSJ3, SERPINH1, POP4, ENDOD1, DDRGK1, NOA1, FLNA, TUBA4A, PHF6, EHHADH, DNM1L, EIF2S3, H1-4, FCGBP, PRKAA1, ATP6V1D, BSG, LANCL1,
CCT2, PKN1, MED1, RPL36A, ERLIN2, RRM1, EP400, POP1, KIAA0319, CBLB, NOP10, EEF1G, SLC27A2, RTCA, KEAP1, CCT6A, TPH1, SNRPD2, SNRNP200, SRSF4, XYLT1, RBM3, PFDN2, DDX20, GTPBP4,
CDC42EP1, DBR1, C19orf53, SBNO2, VIM, POLR2B, PPP1CA, MRPL40, NOC2L, CAMKK2, AKAP1, RPS6KA6, SMARCC1, MYO1E, BABAM2, EXOSC3, LIN7A, SMC1A, MUC5AC, SUN2, HNRNPA0, DHX36, HOXA10, ARHGEF7, ZNF326,
SDAD1, JUP, SFN, DGKZ, SEC11C, DDX5, STK4, ZNF541, IGF2BP2, RPS6KA4, IFI16, GPR158, RPL23, DYNC1LI1, MET, HLA-B, RFC1, RPS28, HDAC1, PRPF6, S100A11, PAICS, OBSCN, BRD10, POLR2H,
SEC23A, BAHCC1, KRT35, YWHAH, OTULINL, LIMA1, S100A10, XRCC5, NUP210, HRNR, H1-3, CSNK2A1, CCT3, KIR3DL2, RCBTB1, LGALS3BP, RBM39, LAMA5, LSM7, ACBD3, AGR2, SERPINB3, GFPT1, AIFM1, IMP3,
CHCHD3, PRKCD, CHTOP, OPHN1, TPM4, MZT2B, RALGAPA1, SNRNP27, FUS, HADHB, CTSB, UBTF, PRKAB1, MRPS28, NEK9, ARFGEF2, PALD1, ARHGEF2, TSLIG3B, BPTF, RBM17, GPATCH4, G3BP2, LSM6, NQO2,
FAR1, RPL12, NUCLEOLIN, PYGL, HSPE1, TANK, ZC3H11A, AP1M1, NOC3L, TMED2, COPB2, HOXB5, TIA1, RBM19, TUFM, PABPC1, MIF, DDX51, ESYT2, DDX46, FAF2, POLR2D, MELK, TARDBP, MYH1,
EEF1A2, BYSL, ABCD1, RPL13, MIB1, RPRD2, TRA2A, POLR2A, RPL28, RPS23, HDGF, PARVA, PSMA2, PDIA4, PADI2, PRPF3, ARHGAP4, TIMM50, SPRTN, MRPL12, SNRPG, HP1BP3, U2AF1, ANK2, SH3BP1,
ZER1, TUBB3, RBFA, RPL13A, POLR1C, CTCF, FKBP8, CSTF1, TUBA1C, LRP4, VAMP8, GABARAP, RANBP6, DNAJA3, SF3B1, GTF3C3, PLAT, PPP1R10, PRKACA, AKAP8, SACK1H, PHF20, MRPS27, CHTF18, BMP2K,
ROCK1, TTN, ECPAS, SLC25A10, MAP3K7, OTUD4, PHF5A, GRK3, DIRAS2, SMC4, RPL4, GNA13, NABP2, KRT19, NARS1, RPL37A, POLD3, FIP1L1, USP10, MOV10, OLA1, ATG3, DOCK8, KRT4, SRSF1,
SLC25A13, ACTB, MRPS2, EXOSC10, MAPK8, CNOT3, RPS18, SEC61A1, ACTA2, USP50, ATG4B, NPC1L1, AHNAK, SERBP1, AP2B1, NCOR2, TOP1, IL1B, KMT2A, TIAL1, PGD, LDHA, SF3A2, PLA2G4A, CUL3,
HLA-A, FOXP1, DNAJC9, KRT1, SH3BP4, HYOU1, VPS51, PDXK, SF3A3, RRBP1, PFN2, GOLGB1, EMG1, GFPT2, CKAP5, ILF2, CDK3, APP, AIMP1, ALAD, H1-2, RO60, KCNG3, NOLC1, CAVIN3,
PRDX3, STRBP, MRPS9, RPLP0, GABARAPL2, ZFHX3, SND1, KRT78, GNAS, HMGB1, ALDOA, DHCR7, KRT6B, HNRNPR, AGO2, KRT76, RBFOX2, SNRNP40, DDX24, DHRS2, KIF26A, RAB1A, TNIK, YARS2, GM2A,
MCM6, SCCPDH, CPSF6, DACT1, ATP6V1B2, MAPK1, HNRNPA1, CORO7, TBL2, SHMT2, RPL19, PFKFB3, MPP2, RBBP4, RPS2, SPR, MCM4, RPS15, PIGK, PLS1, DARS2, PPL, CCT4, MDM2, RPS6KA2,
CCT5, ERGIC2, MRPL11, AHCY, AGL, RPL10, ZCCHC3, SMTN, PACS1, TAGLN, KRT71, NOP9, HNRNPK, MTFMT, ARAF, NUP205, ZMPSTE24, SLTM, UQCRC2, CDK2AP1, CROCC, DES, PLSCR1, RPS25, LARP4,
WDR62, MATR3, MAGT1, SNRNP70, GTF2I, PKM, MTDH, HNRNPUL2, NCOR1, GART, KRT5, LARP4B, EEF1D, EIF4B, CALD1, RPL35A, RPL35, ACTN4, GABRR1

Gene set: CKAP4
cytoskeleton-associated protein 4.  (NCBI Entrez Gene Database, 10970)
Link: http://www.ncbi.nlm.nih.gov/gene/10970
